MAFA (MAF bZIP transcription factor A)
Homo sapiens, ChEA3 tissue library, endocrine glands

Content: genes co-expressed with the factor in samples of this tissue

Co-expressed genes (300):
GARIN4, PDPK2P, ADAM20P1, AC005779.2, RP11-15H20.8, CD99P1, RP11-146B14.1, TSSK2, INHCAP, YTHDF3, RP11-106M3.2, RP11-295P9.13, CH17-472G23.1, VPS11, ZBTB32, RP11-104H15.12, PPP1R2, VXN, CTD-2666L21.1, LDC1P, IGHE, ADAM5, FSIP1, ALX3, ATE1OSP,
ACOT6, GUCY2C, RP11-645C24.4, GS1-259H13.13, MCHR2, MMP12, RP11-794P6.2, AC098826.5, ZNF705A, DDN, ADAM7, MIPEPP3, RP11-368M16.7, STRIP1, HAPSTR1, BMS1P4, RPSAP41, RP11-402G3.3, PPP1R2B, NBPF5P, CTD-2547E10.6, CXorf51B, BMS1P3, HCG27, ANKRD62P1,
TUBA3C, RP11-343C2.7, FAM91A1, RP11-84A14.6, OR2C3, MRPL35P3, RNY4P13, MGAM, CALML3, BP-2171C21.2, CCDC179, FAM91A3P, RP11-402G3.5, RP11-249L12.1, C16orf82, RP5-937E21.8, UGT2B17, HSFY2, SAA2-SAA4, RP11-262H14.11, BMS1P21, XXBAC-BPG32J3.20, CATSPERZ, SLC25A24P1, ULK4P2,
ZCCHC18, RP11-382B18.5, RP11-23J9.6, RP11-322N21.2, CDR1, TRBV27, SYNM, DEFB109D, ULK4P1, H3-4, RP1-172N19.1, AC096579.13, RP11-303G3.6, CTD-2285G11.1, DEFB109A, RP5-905H7.10, TEX21P, RP11-403I13.4, FAM236A, RP11-96L14.8, TP53TG3, TSSK1B, MICE, RP3-465N24.5, CTD-2313N18.7,
DEFB109B, XX-FW81066F1.2, PARP4P3, RP11-369J21.13, RP11-495P10.10, ZNF705EP, ENPP7P4, PPP1R2P2, RNF2P1, RP11-73B2.6, RNASE11, ENPP7P3, CAPN3, PGBD4P3, LY6L, TDH, COCH, PPP1R2P1, OFD1P6Y, OR10R2, ENPP7P1, TRGV2, RPS21P4, GREP1, IDI2,
RP11-903H12.5, RP11-611O2.3, RP11-15B24.3, ATXN3L, RP11-322E11.6, RP11-55J15.2, RP11-204M4.2, OR6E1P, AC010547.9, RP11-213G2.1, CLDN34, PRB3, SPINK7, TEX12, PARGP1, PDZK1P1, IFNG, CDIPTOSP, PFN1P6, RP11-451G4.2, CYP4F25P, RP11-551L14.8, KIZ, IFITM4P, ZNF512,
LA16C-306E5.2, CASP8AP2, SMURF2P1, PLGLB2, RP11-453E17.3, ACSM5P1, RP11-508N22.9, RP11-206L10.8, SPEM1, PRIM2, AC023908.1, RPL23AP1, PRSS51, C20orf204, AL450992.6, PLA2G15, OR10R3P, RP11-141C7.2, AC092835.2, BEND3P3, STAC3, RPSAP65, RP11-266K4.1, RP11-123K3.4, TRPC5OS,
CLEC12B, AC090958.5, RP11-746M1.2, C16orf46, CSPG4P11, RP11-23J9.7, TUBA3D, MT1X, RP11-613H2.1, ANTXRL, DCAF8L2, ANTXRLP1, BMS1P7, RP11-141C7.5, KLRA1P, CSNK1G1, CFAP99, TRGV3, AC007875.2, REP15, RP11-403F21.4, CSPG4P10, SEC22B, ULK4P3, RP11-392E22.5,
MGAM2, RP11-506K19.1, ST7, ZNF267, PFN1P3, XXBAC-BPG181B23.6, PRM2, AC009120.3, PFN1P4, ALG1L2, SCAMP1, IL21, LILRA3, CST13P, CFAP47, DNAJB8, CTD-2134P3.2, LMAN1L, RP11-407P15.1, NBPF4, RP11-131M6.1, FRG2KP, TMEM202, RBMY1A1, RP11-274B21.2,
AC027682.1, FXYD6-FXYD2, C1QTNF9, RP11-403P17.5, DCP1A, TTC4P1, RP11-119D9.4, RP11-27I1.4, C1QTNF9B, AC131097.4, AC213203.1, CXorf49, CXorf49B, KIAA0040, RP11-702H23.2, AP005242.1, GS1-600G8.4, TTC36, RP11-100G15.10, GRIP2, MED28P7, CCDC150P1, DEFB131A, RP11-236F9.2, ACMSD,
RP11-50E11.2, PTCHD3P1, RP11-553K23.2, BOD1L2, MBL1P, DES, ANKRD18DP, ACTN3, CMTM2, RNASE4, RP11-77K12.5, RP11-1223D19.2, BP-2189O9.2, MRLN, MT1DP, RP11-248C1.3, RPL23AP51, ANKRD20A2P, RP11-157L3.6, TPTE, UCHL3, AF011889.5, AC007272.3, KRT89P, AC018804.6,
OR7E101P, RNASE2, PCBP2, ADGRG3, ATP8A2P1, MAL2, RP11-885B4.2, RP11-408E5.4, LBX1, ADAD2, ANG, PRM1, CR848007.2, ERLEC1P1, DPYS, H3P4, C5orf67, CH17-478G19.2, STARD5, KCNJ10, RP11-574E24.3, BEND3P1, RP11-672F9.1, ANOS2P, OR14A2
